Gene group: Catalases (CATA)
Species: Drosophila melanogaster
Database: FlyBase gene groups
Identifier: FBgg0001036
Parent terms: subgroup of Peroxidases (PX)

Members (2):
- Cat (Catalase)
- CatB (Catalase B)
